Organism: Xenopus laevis
Source: Gene Ontology annotations
Aspect: biological process
Evidence codes: IEA electronic annotation

Genes annotated directly: acts upstream of or within, IEA (45):
psma5.S stub1.L psma6.L ide.S psmb8.L psma2.L psmb9.S psma6.S psmb2.L psma5.L psma1.L psmb2.S psma7.S ubr2.S psmb1.S psmb4.L cul2.S cul2.L psma3.S lonp2.L psmb5.S lgmn.S uchl3.L psmb3.L psmb4.S
psmb6.S psmb11.L lonp1.L ubr1.L psmb7.L psma3.L psmb3.S psmb6.L ide.L psma1.S psma4.S psma7.L psma4.L psmb5.L stub1.S lgmn.L psmb7.2.L gba1.L uchl3.S psmb7.S

Further genes annotated to more specific terms (191):
cul1.L, ubap1.S, cacul1.S, itch.L, skp1.S, nedd4l.L, aup1.S, ube3a.S, mad2l2.S, fbxo9.L, fbxo45.S, hectd1.L, fbxl7.S, wfs1.L, siah1.S, ube2g2.L, siah3.S, cul4b.S, rbx1.S, anapc10.L, itch.S, dcaf12.L, smurf1.L, sel1l.L, ddb1.S,
spsb3.L, anapc15.L, rnf185.S, dtl.L, fbxw7.S, anapc10.S, dnajc10.L, lrrc58.S, bap1.S, os9.L, rnf7.L, ubxn8.L, siah3.L, man1b1.L, znrf1.S, rnf138.S, appbp2.L, fbxl20.S, trpc4ap.L, spopl.L, hace1.L, rbbp6.L, tnfaip1.L, nploc4.L, psme4.L,
yod1.L, rnf8.L, cul3.L, skp1.L, rnf168.L, klhl20.S, cul9.L, ube4a.L, gns.S, dcaf12.S, fbxl17.L, ngly1.S, fbxl20.L, ngly1.L, syvn1.S, vcp.S, spsb1.L, dtl.S, faf2.L, smurf2.S, erlec1.S, bag6.S, klhdc2.L, spsb1.S, psmc5.S,
rnf11.L, nedd4l.S, rnf11.S, fbxo4.L, cacul1.L, spop.S, dnajc10.S, anapc16.L, klhl20.L, fbxl15.L, usp14.S, edem1.L, fem1b.S, znrf3.S, derl1.L, faf2.S, trip12.L, fem1b.L, maea.S, trip12.S, bap1.L, fbxl18.L, spop.L, wwp2.L, cul5.S,
rmnd5a.L, rlim.L, XB5919442.L, ube2j1.S, rbx1.L, bag6.L, siah2.L, ufd1.S, ube4a.S, syvn1.L, rnf185.L, wwp1.S, cul3.S, chfr.L, ube4b.L, rnf8.S, fbxl5.L, cul4a.L, ltn1.L, tmub2.L, skp2.L, anapc11.L, glb1l.L, spata18a.S, maea.L,
anapc4.L, ddi2.L, uhrf1.S, rlim.S, uchl5.S, erlec1.L, plaa.S, spsb4.L, smurf2.L, usp14.L, rnf126.S, cul5.L, klhl25.L, rnf146.L, ube2c.L, rnf126.L, spsb4.S, ube2j1.L, rad23b.L, fbxo9.S, rmnd5a.S, nedd4.L, ube3a.L, ube2s.L, cdc26.L,
fem1c.L, spata18b.S, spsb3.S, ppp1r11.L, wwp2.S, spata18a.L, fbxo31.S, gns.L, ubap1.L, cul4a.S, uchl1.S, appbp2.S, ufd1.L, usp38.S, nploc4.S, rnf5.S, eloc.S, uchl1.L, rnf5.L, rnf146.S, spopl.S, rad23b.S, wwp1.L, rnf10.S, cul1.S,
psmc2.L, fbxw7.L, uchl5.L, nemf.L, fbxo38.L, tmub1.S, ccnf.L, os9.S, ube2s.S, smurf1.S, hectd1.S, nedd4.S, fbxo45.L, usp38.L, psmf1.L, fbxo31.L

GO term: protein catabolic process
The chemical reactions and pathways resulting in the breakdown of a protein by the destruction of the native, active configuration, with or without the hydrolysis of peptide bonds.
Identifier: GO:0030163
Synonyms: cellular protein breakdown; cellular protein catabolic process; cellular protein catabolism; cellular protein degradation; protein breakdown; protein catabolism
Parent terms: is a macromolecule catabolic process; is a protein metabolic process
Child terms with annotated genes: protein quality control for misfolded or incompletely synthesized proteins (3); glycoprotein catabolic process (5); protein catabolic process in the vacuole (2); proteasomal protein catabolic process (113); modification-dependent protein catabolic process (182); mitochondrial protein catabolic process (3)
